# Kv4.2-KChIP2 channel complex

Organism: Gallus gallus
Source: Gene Ontology annotations
Aspect: cellular component
Evidence codes: IEA electronic annotation

A voltage-gated potassium channel complex that contains the Kv channel interacting protein KChIP2 associated with the channel via interaction with the Kv alpha subunit 4.2.

Genes annotated directly (2):
- KCNIP2 (potassium voltage-gated channel interacting protein 2): part of, IEA
- KCND2 (potassium voltage-gated channel subfamily D member 2): part of, IEA

Identifier: GO:0071193
Parent terms: is a voltage-gated potassium channel complex
